# establishment or maintenance of cell polarity

Organism: Bos taurus
Source: Gene Ontology annotations
Aspect: biological process
Evidence codes: IBA biological aspect of ancestor; IEA electronic annotation

Any cellular process that results in the specification, formation or maintenance of anisotropic intracellular organization or cell growth patterns.

Genes annotated directly: involved in, IEA (7):
ACTB, CD3G, CRB1, DLG5, LOC539323, PARD3, PRICKLE1

Genes annotated directly: involved in, IBA (8):
- FSCN2 (fascin actin-bundling protein 2, retinal)
- PARD6A (par-6 family cell polarity regulator alpha)
- PARD6B (par-6 family cell polarity regulator beta)
- RAC1 (Rac family small GTPase 1)
- RAC2 (Rac family small GTPase 2)
- RERG (RAS like estrogen regulated growth inhibitor)
- RHOBTB1 (Rho related BTB domain containing 1)
- RHOBTB2 (Rho-related BTB domain containing 2)

Further genes annotated to more specific terms (73):
A0AAF6YHR7, ALPK2, AMOT, AMOTL1, AMOTL2, AQP1, ARHGAP35, ARHGEF2, ARL14, ATN1, CDC42, CKAP5, CLASP1, CLASP2, CRB2, DYNLT1, ENKD1, EPHB1, ERBIN, EZR, FBF1, FERMT1, FRMD4A, FRMD4B, GJA1,
GPSM2, HDAC3, HTT, KAT5, KIF2C, KIF5B, LLGL1, LRRC7, MAPRE1, MARK2, MISP, MOS, MSN, MTCL1, MYO18A, MYO9A, NCKAP1L, NDC80, NDE1, NDEL1, NHERF1, NSFL1C, OOEP, PAFAH1B1, PARVA,
PARVB, PARVG, PHLDB2, PKHD1, PRKCI, RAB11FIP2, RHOA, RHOU, RHOV, SAPCD2, SCRIB, SH3BP1, SIPA1L3, SKA1, SKA2, SKA3, SPDL1, STK11, SYNE4, TRAF3IP2, UBXN2B, WDR1, ZW10

Identifier: GO:0007163
Parent terms: is a cellular process
Child terms with annotated genes: establishment or maintenance of polarity of follicular epithelium (1); establishment of cell polarity (58); maintenance of cell polarity (6); establishment or maintenance of cytoskeleton polarity (6); establishment or maintenance of bipolar cell polarity (19); establishment or maintenance of monopolar cell polarity (8); establishment or maintenance of cell polarity regulating cell shape (3)
